Disease: Limited cutaneous systemic sclerosis
Species: Homo sapiens
Database: Orphanet rare diseases and associated genes
Description: Limited cutaneous systemic sclerosis (lcSSc) is a subtype of systemic sclerosis (SSc) characterized by the association of Raynaud's phenomenon with skin fibrosis limited to the hands, face, feet and forearms.
Identifier: ORPHA:220402
Parent terms: is a Systemic sclerosis

Associated genes (6):
- CAV1 (caveolin 1): major susceptibility factor, PMID:22402147
- CCN2 (cellular communication network factor 2): major susceptibility factor, (not yet assessed)
- CCR6 (C-C motif chemokine receptor 6): major susceptibility factor, PMID:23983073
- HLA-DRB1 (major histocompatibility complex, class II, DR beta 1): major susceptibility factor, (not yet assessed)
- IRF5 (interferon regulatory factor 5): major susceptibility factor, PMID:23372721
- KIAA0319L (KIAA0319 like): major susceptibility factor, (not yet assessed) PMID:23740937
